# HSNR

Organism: Caenorhabditis elegans
Source: WormBase anatomy annotations

Herm. specific motor neurons (die in male embryo), innervate vulval muscles, serotonergic

Genes expressed here (139):
- aak-2 (5'-AMP-activated protein kinase catalytic subunit alpha-2): WBPaper00031692
- abts-1 (Anion exchange protein): WBPaper00038249
- acr-14 (AcetylCholine Receptor): WBPaper00025141; WBPaper00030839
- ags-3 (Activator of G protein signaling;TPR_REGION domain-containing protein;Tetratricopeptide repeat protein 28): WBPaper00040078
- aho-3 (Alpha/beta hydrolase domain-containing protein aho-3): WBPaper00040997
- amx-2 (monoamine oxidase): WBPaper00050796
- ari-1.1 (E3 ubiquitin-protein ligase ari-1.1): WBPaper00027075
- arr-1 (Beta-arrestin arr-1): WBPaper00025173
- arrd-17 (Arrestin domain-containing protein 17): WBPaper00040739
- ast-1 (Transcription factor ast-1): WBPaper00053860
- bas-1 (Aromatic-L-amino-acid decarboxylase): WBPaper00024422
- baz-2 (Bromodomain adjacent to zinc finger domain protein 2): WBPaper00003499; WBPaper00003997
- cam-1 (Tyrosine-protein kinase receptor cam-1): WBPaper00003653
- cat-1 (Major facilitator superfamily (MFS) profile domain-containing protein): WBPaper00003348; WBPaper00033045
- catp-8 (putative manganese-transporting ATPase catp-8): WBPaper00061583
- cca-1 (Voltage-dependent T-type calcium channel subunit alpha): WBPaper00050728
- cdh-3 (Cadherin-3): WBPaper00002636
- ceh-13 (Homeobox protein ceh-13): WBPaper00032330
- ceh-20 (Homeobox protein ceh-20): WBPaper00025016; WBPaper00060123
- che-7 (Innexin): WBPaper00005286
- clh-3 (Chloride channel protein;Chloride channel protein clh-3): WBPaper00003797; WBPaper00004423
- dhc-3 (Dynein Heavy Chain): WBPaper00039784
- dip-2 (AMP-dependent synthetase/ligase domain-containing protein;DMAP1-binding domain-containing protein): WBPaper00055562
- dsh-1 (DiSHevelled related): WBPaper00040178
- eat-16 (RGS domain-containing protein;Regulator of G-protein signaling 7): WBPaper00003592
- ebax-1 (SWIM-type domain-containing protein): WBPaper00044158
- eel-1 (HECT-type E3 ubiquitin transferase): WBPaper00051148
- egl-1 (Programmed cell death activator egl-1): WBPaper00003631
- egl-18 (Putative transcription factor egl-18): WBPaper00053860
- egl-21 (Carboxypeptidase E): WBPaper00005776
- egl-3 (Neuroendocrine convertase 2): WBPaper00004977
- egl-43 (Zinc finger protein egl-43): WBPaper00003422
- egl-44 (TEA domain-containing protein;Transcription enhancer factor-like protein egl-44): WBPaper00004624; WBPaper00055360
- egl-46 (Transcription factor egl-46): WBPaper00004624; WBPaper00045993; WBPaper00053860; 1 more
- egl-47 (putative G-protein coupled receptor egl-47): WBPaper00024411
- egl-5 (Homeobox protein egl-5): WBPaper00001767; WBPaper00003426; WBPaper00031910; 2 more
- egl-6 (G-protein coupled receptors family 1 profile domain-containing protein): WBPaper00032201
- elpc-1 (Elongator complex protein 1): WBPaper00034713
- elpc-3 (Elongator complex protein 3): WBPaper00034713
- eor-2 (EOR-2): WBPaper00024373
- exc-7 (RRM domain-containing protein): WBPaper00058767
- flp-19 (WANQVRF-amide): WBPaper00024197
- flp-34 (FMRF-Like Peptide): WBPaper00059878
- fmi-1 (Cadherin EGF LAG seven-pass G-type receptor fmi-1): WBPaper00037648
- fntb-1 (Protein farnesyltransferase subunit beta): WBPaper00049708
- gab-1 (Gamma-aminobutyric acid receptor subunit beta): WBPaper00050266
- gar-2 (G-protein coupled receptors family 1 profile domain-containing protein;Muscarinic acetylcholine receptor gar-2): WBPaper00004388
- gbas-1 (G-protein alpha subunit activating protein gbas-1): WBPaper00048975
- gei-8 (Nuclear receptor corepressor 1): WBPaper00042128
- glb-1 (Globin-like protein): uncertain, WBPaper00032254
- glr-5 (GLutamate Receptor family (AMPA)): WBPaper00004567
- goa-1 (Guanine nucleotide-binding protein G(o) subunit alpha): WBPaper00002141
- grd-6 (Ground-like domain-containing protein): WBPaper00003717
- grk-2 (G protein-coupled receptor kinase 2): WBPaper00050796
- gsa-1 (Guanine nucleotide-binding protein G(s) subunit alpha): WBPaper00002824
- ham-2 (Zinc finger protein ham-2): WBPaper00003422
- ham-3 (SWI/SNF chromatin-remodeling accessory subunit 1): WBPaper00042069
- hbl-1 (C2H2-type domain-containing protein;Hunchback-like protein): WBPaper00003392
- hlh-14 (Helix-loop-helix protein 14): WBPaper00006354; WBPaper00039776
- hlh-3 (Helix-loop-helix protein 3): WBPaper00031977; WBPaper00053860
- ida-1 (Receptor-type tyrosine-protein phosphatase-like ida-1): WBPaper00013484; WBPaper00004433; WBPaper00006469; 1 more
- ife-4 (Eukaryotic translation initiation factor 4E-4): WBPaper00024654
- ins-18 (INSulin related): WBPaper00041178
- inx-3 (Innexin-3): WBPaper00034741
- inx-7 (Innexin;Innexin-7): WBPaper00034741
- irk-1 (Inward rectifier potassium channel irk-1): WBPaper00040701; WBPaper00041734
- irk-3 (IRK_C domain-containing protein;Inward rectifier potassium channel C-terminal domain-containing protein): WBPaper00040701
- kal-1 (WAP-type 'four-disulfide core): WBPaper00004727; WBPaper00005138; WBPaper00005236
- kcc-2 (K+/Cl-Cotransporter): WBPaper00035082
- kin-20 (Casein kinase I isoform delta): WBPaper00024931
- lgc-37 (Ligand-Gated ion Channel): WBPaper00050266
- lgc-53 (Neur_chan_memb domain-containing protein): WBPaper00050525
- lgc-55 (Ligand-Gated ion Channel): WBPaper00033406; WBPaper00050437
- lgc-58 (Ligand-Gated ion Channel): WBPaper00015370
- lin-14 (Protein lin-14): WBPaper00041184
- lin-2 (Protein lin-2): WBPaper00049582
- lin-39 (Homeobox protein lin-39): WBPaper00032330
- lin-4 (ncRNA): WBPaper00041184
- lin-41 (Protein lin-41): WBPaper00061922
- mab-23 (DM domain-containing protein mab-23): WBPaper00005463
- madd-2 (E3 ubiquitin-protein ligase TRIM9): WBPaper00036484; WBPaper00036485
- mau-2 (Maternal uncoordinated protein 2): WBPaper00024594
- mec-6 (Mechanosensory abnormality protein 6): WBPaper00005591
- mig-10 (Abnormal cell migration protein 10): WBPaper00031901
- mig-2 (Ras-related C3 botulinum toxin substrate 1;Signal recognition particle protein): WBPaper00002878
- mir-234 (ncRNA): WBPaper00056892
- mom-2 (Protein mom-2): WBPaper00024383
- mpz-1 (PDZ domain-containing protein): WBPaper00028370
- nck-1 (NCK (Non-Catalytic region of tyrosine Kinase) adaptor protein family): WBPaper00038275
- nhr-62 (NR LBD domain-containing protein;Nuclear hormone receptor family member nhr-62): WBPaper00044037
- nhx-5 (Sodium/hydrogen exchanger): WBPaper00005421
- nid-1 (Nidogen): WBPaper00003979
- nlg-1 (Carboxylesterase type B domain-containing protein;Neuroligin-1): WBPaper00035615; WBPaper00038444; WBPaper00055922
- nlp-1 (Neuropeptide-like protein 1): WBPaper00032908
- nlp-15 (Neuropeptide-Like Protein): WBPaper00004975
- nlp-3 (Neuropeptide-Like Protein): WBPaper00004975; WBPaper00054725; WBPaper00056096
- nra-4 (Nicotinic receptor-associated protein 4): WBPaper00034730
- pezo-1 (Piezo-type mechanosensitive ion channel component 1): WBPaper00062438
- plr-1 (putative E3 ubiquitin-protein ligase plr-1): WBPaper00044679
- prkl-1 (LIM zinc-binding domain-containing protein): WBPaper00040178
- ptps-1 (Putative 6-pyruvoyl tetrahydrobiopterin synthase): WBPaper00044605; WBPaper00046585
- puf-9 (PUM-HD domain-containing protein): WBPaper00029255
- pxf-1 (Rap guanine nucleotide exchange factor;Rap guanine nucleotide exchange factor 2): WBPaper00024891
- rep-1 (Rab proteins geranylgeranyltransferase component A 1): WBPaper00032402
- ret-1 (Reticulon-like protein): WBPaper00050392
- rsbp-1 (Abi_C domain-containing protein): WBPaper00035489; WBPaper00038444
- sax-3 (Protein sax-3): WBPaper00002997; WBPaper00060815
- sdn-1 (Syndecan;putative syndecan): WBPaper00051317
- sel-10 (F-box/WD repeat-containing protein sel-10): WBPaper00030844
- sem-4 (Spalt-like protein sem-4): WBPaper00004300; WBPaper00053860
- set-2 (Histone-lysine N-methyltransferase set-2): WBPaper00060014
- sra-35 (Serpentine Receptor, class T): WBPaper00053510
- srab-8 (Serpentine Receptor, class AB (Class A-like)): WBPaper00053510
- srj-13 (Serpentine Receptor, class J): WBPaper00053510
- swsn-2.2 (SWI/SNF chromatin-remodeling accessory subunit 2): WBPaper00042069
- syg-1 (Ig-like domain-containing protein;Synaptogenesis protein syg-1): WBPaper00025141 | uncertain, WBPaper00005760
- tba-6 (Tubulin alpha chain): WBPaper00036195
- tbb-4 (Tubulin beta-4 chain): WBPaper00036195
- ten-1 (EGF-like domain-containing protein;Teneurin-1;Tox-GHH domain-containing protein): WBPaper00025239
- tmc-1 (Transmembrane channel-like protein 1): WBPaper00053659
- top-1 (DNA topoisomerase 1): WBPaper00040927
- tph-1 (Biopterin-dependent aromatic amino acid hydroxylase family profile domain-containing protein): WBPaper00003903; WBPaper00031671; WBPaper00036766; 1 more | uncertain, WBPaper00003783
- ttr-11 (Transthyretin-like family protein): WBPaper00055000
- ulp-4 (Ubiquitin-like protease 4): WBPaper00045692
- unc-103 (Cyclic nucleotide-binding domain-containing protein;Potassium voltage-gated channel unc-103): WBPaper00005799
- unc-14 (RUN domain-containing protein): WBPaper00002845
- unc-17 (Vesicular acetylcholine transporter unc-17): WBPaper00049020
- unc-2 (Voltage-dependent calcium channel type A subunit alpha-1): WBPaper00006005
- unc-51 (Serine/threonine-protein kinase unc-51): WBPaper00002845
- unc-53 (Adapter protein unc-53;Calponin-homology (CH) domain-containing protein): WBPaper00005353
- unc-69 (Short coiled-coil protein;Short coiled-coil protein homolog): WBPaper00027646
- unc-73 (CRAL-TRIO domain-containing protein;DH domain-containing protein;Rho guanine nucleotide exchange factor 26;Triple functional domain protein): WBPaper00003027; WBPaper00026785
- unc-76 (MitMem_reg domain-containing protein;UNC-76): WBPaper00002751
- unc-77 (Sodium leak channel NALCN): WBPaper00031592
- unc-86 (Transcription factor unc-86): WBPaper00001357; WBPaper00031910; WBPaper00053860; 2 more
- unc-9 (Innexin;Innexin unc-9): WBPaper00034741
- vang-1 (Vang-like protein): WBPaper00040178
- zag-1 (Zinc finger E-box-binding homeobox protein zag-1): WBPaper00055360; WBPaper00060123
- ZC506.1 (alpha-1,2-Mannosidase): WBPaper00062528

Genes expressed here: WBPaper00060123 (15):
- ceh-100 (Homeobox domain-containing protein)
- ceh-18 (Homeobox protein ceh-18;POU domain protein)
- ceh-21 (Homeobox protein ceh-21)
- ceh-30 (Homeobox protein ceh-30)
- ceh-38 (Homeobox protein ceh-38;One cut domain family member)
- ceh-39 (Homeobox protein ceh-39)
- ceh-41 (Homeobox domain-containing protein)
- ceh-44 (Homeobox protein cut-like ceh-44)
- ceh-48 (One cut domain family member)
- ceh-58 (Homeobox domain-containing protein)
- ceh-74 (Homeobox domain-containing protein)
- ceh-82 (Homeobox domain-containing protein)
- ceh-88 (Homeobox domain-containing protein)
- ceh-89 (Homeodomain-only protein)
- unc-62 (Homeobox protein unc-62)

Identifier: WBbt:0004757
Parent terms: is a HSN
